# RNA polymerase II regulatory region sequence-specific DNA binding (GO:0000977)

Organism: Caenorhabditis elegans
Source: WormEnrichr library GO Molecular Function 2018
Set type: genes annotated to a Gene Ontology molecular function

Genes (133):
- end-1 (GATA-type domain-containing protein)
- ceh-44 (Homeobox protein cut-like ceh-44)
- elt-2 (Transcription factor elt-2)
- hlh-4 (Helix-loop-helix protein 4)
- xbp-1 (X-box-binding protein 1)
- sem-4 (Spalt-like protein sem-4)
- end-3 (GATA-type domain-containing protein)
- ttx-3 (LIM/homeobox protein ttx-3)
- mog-7 (GCF C-terminal domain-containing protein)
- hlh-2 (Helix-loop-helix protein hlh-2)
- unc-55 (Nuclear hormone receptor unc-55)
- lin-1 (ETS domain-containing protein)
- atf-8 (BZIP domain-containing protein)
- mig-32 (Polycomb group RING finger protein 3 homolog mig-32)
- plp-2 (DUF3467 domain-containing protein)
- zfh-2 (Zinc Finger and Homeobox;Zinc finger homeobox protein 4;Zinc finger protein)
- aptf-2 (Transcription factor aptf-2)
- ztf-16 (Zinc finger protein ztf-16)
- zip-3 (Transcription factor zip-3)
- nhr-48 (Nuclear hormone receptor family member nhr-48;Nuclear receptor domain-containing protein)
- tlf-1 (TATA box-binding protein-like 1)
- syd-9 (Zinc finger protein syd-9)
- mab-5 (Homeobox protein mab-5)
- C18B2.4 (GRAM domain-containing protein)
- fkh-3 (Forkhead box protein fkh-3)
- tra-1 (Sex-determining transformer protein 1)
- daf-19 (RFX-like transcription factor daf-19)
- sea-1 (T-box transcription factor 18)
- hlh-14 (Helix-loop-helix protein 14)
- mdt-8 (Mediator of RNA polymerase II transcription subunit 8)
- nhr-23 (Nuclear hormone receptor family member nhr-23)
- nhr-85 (Nuclear hormone receptor family member nhr-85)
- ref-2 (Zinc finger transcription factor ref-2)
- nfyb-1 (Nuclear transcription factor Y subunit nfyb-1)
- lin-29 (C2H2-type domain-containing protein;Zinc finger transcription factor lin-29)
- elt-3 (Transcription factor elt-3)
- zip-7 (BZIP domain-containing protein)
- sex-1 (Steroid hormone receptor family member cnr14)
- nhr-67 (Nuclear hormone receptor family member nhr-67)
- jmjd-3.2 (JmjC domain-containing protein)
- utx-1 (JmjC domain-containing protein)
- pop-1 (Protein pop-1)
- hsf-1 (Heat shock transcription factor hsf-1)
- elt-6 (Transcription factor elt-6)
- ceh-93 (Homeobox domain-containing protein)
- hbl-1 (C2H2-type domain-containing protein;Hunchback-like protein)
- daf-12 (Nuclear hormone receptor HR3;Nuclear hormone receptor family member daf-12)
- mls-2 (Homeobox protein mls-2)
- T26A8.4 (C3H1-type domain-containing protein)
- skn-1 (BZIP domain-containing protein;Protein skinhead-1)
- tbx-9 (T-box transcription factor tbx-9)
- alr-1 (Homeobox ARX homolog alr-1)
- fkh-5 (Putative forkhead-related transcription factor fkh-5)
- sam-10 (Single-stranded DNA-binding protein homolog sam-10)
- unc-130 (Forkhead box protein unc-130)
- nfx-1 (Transcriptional repressor NF-X1 homolog)
- egl-5 (Homeobox protein egl-5)
- lin-22 (Helix-loop-helix protein lin-22)
- ceh-30 (Homeobox protein ceh-30)
- wbp-2 (GRAM domain-containing protein)
- aptf-4 (Transcription factor aptf-4)
- nhr-43 (Nuclear hormone receptor family member nhr-43)
- fos-1 (Transcription factor fos-1)
- unc-98 (Zinc finger protein unc-98)
- lim-4 (LIM/homeobox protein lim-4)
- unc-86 (Transcription factor unc-86)
- aptf-1 (Transcription factor aptf-1)
- nfi-1 (Nuclear factor I family protein)
- sox-2 (HMG box domain-containing protein;Transcription factor sox-2)
- nhr-8 (Nuclear hormone receptor family member nhr-8)
- zip-9 (BZIP domain-containing protein)
- jmjd-3.1 (JmjC domain-containing protein;Lysine-specific demethylase jmjd-3.1)
- aptf-3 (Transcription factor AP-2 C-terminal domain-containing protein)
- ces-1 (C2H2-type domain-containing protein)
- zip-11 (Transcription factor zip-11)
- ceh-31 (Homeobox protein ceh-31)
- atf-4 (Transcription factor atf-4 homolog)
- lin-14 (Protein lin-14)
- ceh-63 (Homeobox protein ceh-63)
- zip-6 (BZIP domain-containing protein)
- mab-3 (Protein male abnormal 3)
- cfi-1 (AT-rich interactive domain-containing protein cfi-1)
- ces-2 (Transcription factor ces-2)
- ceh-27 (Homeobox domain-containing protein)
- scrt-1 (C2H2-type domain-containing protein)
- ztf-17 (Zinc finger transcription factor family protein 17)
- mxl-3 (Protein mxl-3)
- ceh-14 (LIM/homeobox protein ceh-14)
- mxl-1 (Max-like protein 1)
- jmjd-3.3 (JmjC domain-containing protein)
- elt-1 (GATA-type domain-containing protein;Transcription factor elt-1)
- ceh-36 (Homeobox protein ceh-36)
- unc-120 (Serum response factor homolog)
- hlh-6 (Helix-loop-helix protein 6)
- lin-39 (Homeobox protein lin-39)
- mec-3 (Mechanosensory protein 3)
- che-1 (C2H2-type domain-containing protein;Transcription factor che-1)
- snai-1 (C2H2-type domain-containing protein)
- nhr-6 (Nuclear hormone receptor family member nhr-6)
- egl-38 (Paired box protein 5 homolog)
- ttx-1 (Homeobox protein ttx-1)
- peb-1 (FLYWCH-type zinc finger-containing protein peb-1)
- plp-1 (Transcriptional activator plp-1)
- hlh-15 (Helix-loop-helix protein 15)
- unc-3 (Transcription factor unc-3)
- szy-5 (C2H2-type domain-containing protein)
- cec-10 (Chromo domain-containing protein)
- pal-1 (Homeobox protein pal-1)
- ztf-11 (Zinc finger protein ztf-11)
- zfp-3 (C3H1-type domain-containing protein)
- jun-1 (BZIP domain-containing protein;Transcription factor jun-1)
- ceh-20 (Homeobox protein ceh-20)
- hlh-1 (Myoblast determination protein 1 homolog)
- nfyc-1 (Nuclear transcription factor Y subunit nfyc-1)
- tbp-1 (TATA-box-binding protein)
- egl-18 (Putative transcription factor egl-18)
- unc-30 (Homeobox domain-containing protein;Homeobox protein unc-30)
- hlh-25 (Helix-loop-helix protein 25)
- nob-1 (Homeobox protein nob-1)
- elt-7 (Transcription factor elt-7)
- daf-16 (Forkhead box protein O)
- atf-6 (Transcription factor atf-6 homolog)
- let-418 (Protein let-418)
- pha-2 (Homeobox protein HEX homolog pha-2)
- lin-26 (Transcription factor lin-26)
- atfs-1 (Stress activated transcription factor atfs-1)
- bed-3 (Zinc finger BED domain-containing protein 3)
- let-391 (C2H2-type domain-containing protein)
- elt-4 (putative transcription factor elt-4)
- hlh-27 (BHLH domain-containing protein)
- blmp-1 (B lymphocyte-induced maturation protein 1 homolog)
- C09F5.3 (Putative zinc finger protein C09F5.3)
- hlh-3 (Helix-loop-helix protein 3)
